Organism: Homo sapiens
Source: Harmonizome dataset ENCODE Transcription Factor Targets (part 2 of 4)
Set type: transcription factor
Association: target gene-transcription factor associations by binding of transcription factor near transcription start site of gene
Measurement: transcription factor DNA-binding by ChIP-seq

Genes, continued:
EXO5, EXOC2, EXOC3, EXOC3-AS1, EXOC3L1, EXOC3L4, EXOC5, EXOC6B, EXOC7, EXOC8, EXOG, EXOSC1, EXOSC10, EXOSC2, EXOSC3, EXOSC4, EXOSC5, EXOSC6, EXOSC7, EXOSC8, EXOSC9, EXT1, EXTL2, EXTL3, EYA3,
EZH1, EZH2, EZR, F10, F11R, F12, F2, F2RL3, F3, F5, F7, FA2H, FAABTP, FAAH, FAAP100, FAAP20, FABP1, FABP3, FABP5, FABP5P3, FADD, FADS1, FADS2, FADS3, FAF1,
FAF2, FAH, FAHD1, FAHD2A, FAIM, FAM111A, FAM114A1, FAM114A2, FAM117A, FAM117B, FAM120A, FAM120AOS, FAM120B, FAM124B, FAM131A, FAM133B, FAM135A, FAM138A, FAM138B, FAM138C, FAM138D, FAM138E, FAM138F, FAM13B, FAM149B1,
FAM151B, FAM161A, FAM161B, FAM162A, FAM162B, FAM168A, FAM168B, FAM169A, FAM171A1, FAM171A2, FAM174C, FAM177A1, FAM185A, FAM193B, FAM201A, FAM20A, FAM20B, FAM20C, FAM216A, FAM219A, FAM219B, FAM220A, FAM222A, FAM222B, FAM227B,
FAM234A, FAM234B, FAM241A, FAM27B, FAM3A, FAM3C, FAM43A, FAM43B, FAM47E, FAM47E-STBD1, FAM53B, FAM53C, FAM76B, FAM78A, FAM86B1, FAM86B2, FAM86C1P, FAM86C2P, FAM86DP, FAM86EP, FAM86FP, FAM86HP, FAM89B, FAM8A1, FAM91A1,
FAN1, FANCA, FANCB, FANCC, FANCD2, FANCD2OS, FANCE, FANCF, FANCG, FANCL, FANCM, FARP1, FARP2, FARS2, FARSA, FARSB, FAS, FASN, FASTK, FASTKD2, FASTKD3, FASTKD4, FASTKD5, FAT1, FAT4,
FAU, FBF1, FBH1, FBL, FBLN1, FBXL12, FBXL13, FBXL14, FBXL15, FBXL17, FBXL18, FBXL19, FBXL19-AS1, FBXL20, FBXL21P, FBXL3, FBXL4, FBXL5, FBXL6, FBXL8, FBXL9P, FBXO11, FBXO15, FBXO17, FBXO2,
FBXO21, FBXO22, FBXO24, FBXO27, FBXO28, FBXO3, FBXO30, FBXO31, FBXO32, FBXO33, FBXO34, FBXO36, FBXO38, FBXO4, FBXO42, FBXO44, FBXO45, FBXO46, FBXO48, FBXO5, FBXO7, FBXO9, FBXW11, FBXW2, FBXW4,
FBXW5, FBXW7, FBXW8, FBXW9, FCF1, FCGRT, FCHO1, FCHO2, FCHSD2, FCRLA, FCSK, FDFT1, FDPS, FDX1, FDX2, FDXACB1, FDXR, FECH, FEM1A, FEM1B, FEM1C, FEN1, FER, FERMT1, FERMT2,
FERMT3, FEZ2, FGA, FGD6, FGF11, FGF19, FGF21, FGFBP3, FGFR1, FGFR1OP2, FGFR3, FGFR4, FGFRL1, FGG, FGGY, FHIP1A, FHIP1B, FHIP2B, FHL2, FHL3, FHOD1, FIBP, FIGN, FIGNL1, FIP1L1,
FIRRM, FIS1, FITM2, FIZ1, FKBP10, FKBP14, FKBP15, FKBP1A, FKBP1A-SDCBP2, FKBP1B, FKBP2, FKBP3, FKBP4, FKBP7, FKBP8, FKBP9, FKBPL, FKRP, FKTN, FLCN, FLII, FLJ13224, FLJ21408, FLJ30679, FLJ36000,
FLJ36777, FLJ37035, FLJ37201, FLJ42351, FLJ44511, FLNB, FLOT2, FLT3LG, FLVCR1, FLVCR1-DT, FLYWCH2, FMC1, FMNL2, FMO5, FMR1, FN1, FN3K, FN3KRP, FNBP1, FNBP1L, FNBP4, FNDC3A, FNDC3B, FNDC4, FNIP1,
FNIP2, FNTA, FNTB, FOS, FOSB, FOSL1, FOSL2, FOXA1, FOXA2, FOXA3, FOXD2, FOXF2, FOXG1, FOXH1, FOXJ2, FOXJ3, FOXK1, FOXK2, FOXM1, FOXN1, FOXN2, FOXN3, FOXN4, FOXO1, FOXO3,
FOXO4, FOXP1, FOXP4, FOXQ1, FOXRED1, FOXRED2, FPGS, FPR3, FRA10AC1, FRAS1, FRAT1, FRAT2, FRG1, FRG1BP, FRMD3, FRMD6-AS1, FRMD8, FRS2, FRS3, FRY, FRYL, FSAF1, FSCN1, FSD1L, FST,
FSTL3, FTCD, FTCDNL1, FTH1, FTL, FTO, FTSJ3, FUBP1, FUBP3, FUCA1, FUCA2, FUNDC2, FUOM, FUS, FUT1, FUT2BP, FUT5, FUT6, FUT7, FUT8, FXN, FXR1, FXR2, FXYD1, FXYD2,
FYN, FYRD1, FYTTD1, FZD1, FZD4, FZD5, FZD7, FZD9, FZR1, G0S2, G2E3, G3BP1, G3BP2, G6PC3, G6PD, GAA, GAB1, GAB2, GAB3, GABARAP, GABARAPL1, GABARAPL2, GABPA, GABPB1, GABPB1-IT1,
GABPB2, GABRE, GADD45A, GADD45B, GADD45G, GADD45GIP1, GAL3ST2, GALC, GALE, GALK1, GALK2, GALM, GALNS, GALNT10, GALNT11, GALNT2, GALNT4, GALNT5, GALNT7, GALT, GAMT, GAN, GANAB, GANC, GAPDH,
GAR1, GAREM1, GARRE1, GARS1, GART, GAS2, GAS2L1, GAS5, GAST, GATA1, GATA4, GATA6, GATAD1, GATAD2A, GATAD2B, GATB, GATC, GATD1, GATD3, GBA1, GBA1LP, GBE1, GCA, GCAT, GCC1,
GCC2, GCDH, GCFC2, GCGR, GCH1, GCHFR, GCKR, GCLC, GCN1, GCSAML, GCSH, GDAP1, GDAP2, GDE1, GDF11, GDF15, GDF2, GDF7, GDF9, GDI2, GDPD1, GDPD5, GDPGP1, GEMIN2, GEMIN4,
GEMIN5, GEMIN6, GEMIN7, GEMIN8, GEMIN8P4, GEN1, GET1, GET3, GET4, GFER, GFI1B, GFM1, GFM2, GFOD2, GFPT1, GFUS, GGA1, GGA2, GGA3, GGACT, GGCT, GGCX, GGH, GGNBP2, GGPS1,
GGT3P, GGT7, GHDC, GHITM, GHRL, GID8, GIGYF2, GIN1, GINM1, GINS1, GINS2, GINS3, GINS4, GIPC1, GIPC2, GIPR, GIT1, GIT2, GJB1, GJC2, GK5, GLA, GLB1, GLB1L, GLCCI1,
GLCE, GLDC, GLE1, GLG1, GLI1, GLI4, GLIS3, GLMN, GLO1, GLOD4, GLRX, GLRX2, GLRX3, GLRX5, GLS, GLS2, GLT8D1, GLTPD2, GLUD1, GLUL, GLYCTK, GLYR1, GM2A, GMCL1, GMDS,
GMEB1, GMEB2, GMFB, GMNN, GMPPA, GMPPB, GMPR2, GMPS, GNA11, GNA12, GNA13, GNAI2, GNAI3, GNAL, GNAQ, GNAZ, GNB1, GNB1L, GNB2, GNB3, GNG10, GNG4, GNG5, GNG7, GNL2,
GNL3, GNL3L, GNMT, GNPAT, GNPDA1, GNPDA2, GNPNAT1, GNPTAB, GNPTG, GNRHR2, GOLGA1, GOLGA2, GOLGA3, GOLGA4, GOLGA5, GOLGA7, GOLGA8B, GOLGB1, GOLIM4, GOLPH3, GOLT1A, GON7, GOPC, GORAB, GORASP1,
GORASP2, GOSR1, GOSR2, GOT1, GOT2, GP1BB, GP6, GPAA1, GPALPP1, GPAT3, GPAT4, GPATCH1, GPATCH11, GPATCH2L, GPATCH3, GPATCH8, GPBP1, GPBP1L1, GPC3, GPCPD1, GPD1, GPD1L, GPD2, GPER1, GPHA2,
GPHN, GPHRA, GPHRB, GPI, GPN1, GPN2, GPN3, GPR107, GPR108, GPR135, GPR137, GPR153, GPR155, GPR157, GPR160, GPR162, GPR35, GPR83, GPR85, GPRC5C, GPS1, GPS2, GPSM2, GPT, GPT2,
GPX1, GPX2, GPX3, GPX4, GRAMD1A, GRAMD1C, GRAMD2A, GRB10, GRB14, GRB2, GRB7, GRHL1, GRHPR, GRIN3B, GRINA, GRIPAP1, GRK3, GRK4, GRK5, GRK6, GRM2, GRN, GRPEL1, GRPEL2, GRSF1,
GRTP1, GRWD1, GSAP, GSDMD, GSDME, GSE1, GSK3A, GSK3B, GSPT1, GSR, GSS, GSTA2, GSTA4, GSTCD, GSTK1, GSTM3, GSTM4, GSTO1, GSTT1, GSTZ1, GTF2A1, GTF2A2, GTF2B, GTF2F1, GTF2H1,
GTF2H2, GTF2H2B, GTF2H2C, GTF2H2C_2, GTF2H3, GTF2H5, GTF2I, GTF2IRD1, GTF2IRD2, GTF2IRD2B, GTF3C1, GTF3C2, GTF3C3, GTF3C4, GTF3C5, GTF3C6, GTPBP10, GTPBP2, GTPBP4, GTPBP8, GTSF1L, GUCD1, GUF1, GUK1, GULP1,
GUSB, GUSBP1, GUSBP11, GUSBP15, GUSBP2, GUSBP3, GUSBP4, GUSBP5, GXYLT1, GYG1, GYPA, GYPB, GYPC, GYPE, GYS1, H1-0, H1-10, H1-10-AS1, H1-2, H1-3, H1-4, H1-5, H2AC1, H2AC11, H2AC12,
H2AC13, H2AC14, H2AC15, H2AC16, H2AC17, H2AC18, H2AC19, H2AC20, H2AC21, H2AC25, H2AC4, H2AC6, H2AC7, H2AC8, H2AX, H2AZ1, H2AZ2, H2BC1, H2BC11, H2BC12, H2BC13, H2BC14, H2BC15, H2BC17, H2BC18,
H2BC20P, H2BC21, H2BC26, H2BC3, H2BC4, H2BC5, H2BC7, H2BC8, H2BC9, H2BP1, H3-3A, H3-3B, H3C1, H3C10, H3C12, H3C13, H3C14, H3C15, H3C2, H3C3, H3C4, H3C7, H3P6, H4C1, H4C11,
H4C12, H4C14, H4C15, H4C16, H4C2, H4C3, H4C4, H4C5, H4C8, H4C9, H6PD, HAAO, HABP4, HACD1, HACD2, HACD3, HACE1, HACL1, HACL2, HADH, HADHA, HADHB, HAGH, HAGHL, HAL,
HAPSTR1, HARBI1, HARS1, HARS2, HAS3, HASPIN, HAUS1, HAUS2, HAUS3, HAUS4, HAUS5, HAUS6, HAUS8, HAX1, HBA2, HBB, HBBP1, HBEGF, HBG1, HBG2, HBP1, HBQ1, HBS1L, HCFC1, HCFC1R1,
HCFC2, HCG11, HCG18, HCG25, HCN3, HCRT, HCST, HDAC1, HDAC10, HDAC11, HDAC2, HDAC3, HDAC4, HDAC5, HDAC6, HDAC7, HDDC2, HDDC3, HDGF, HDGFL2, HDHD2, HDHD3, HDIP1, HDLBP, HEATR1,
HEATR3, HEATR5A, HEATR5B, HEATR6, HEBP1, HEBP2, HECTD1, HECTD2, HECTD3, HECTD4, HELB, HELLS, HELQ, HELZ, HELZ2, HEMGN, HEMK1, HEMK2, HEPACAM, HEPH, HERC1, HERC3, HERC4, HERPUD1, HERPUD2,
HES1, HES4, HES6, HEXA, HEXA-AS1, HEXB, HEXD, HEXIM1, HEXIM2, HEY1, HEY2, HFM1, HGD, HGFAC, HGS, HGSNAT, HHAT, HHEX, HIBADH, HIBCH, HIC2, HID1, HIF1A, HIF1AN, HIGD1A,
HIGD1B, HIGD2A, HIGD2B, HILPDA, HINFP, HINT1, HINT2, HINT3, HIP1, HIP1R, HIPK1, HIPK2, HIPK3, HIRA, HIRIP3, HIVEP1, HIVEP2, HJURP, HJV, HK2, HKDC1, HLA-E, HLA-L, HLCS, HLF,
HLTF, HM13, HMBOX1, HMBS, HMCES, HMG20A, HMG20B, HMGA1, HMGA2, HMGB1, HMGB2, HMGCL, HMGCR, HMGCS1, HMGN1, HMGN2, HMGN3, HMGN4, HMGXB3, HMGXB4, HMMR, HMOX1, HMOX2, HMX3, HNF1A,
HNF1B, HNF4A, HNMT, HNRNPA0, HNRNPA1, HNRNPA1L2, HNRNPA1P10, HNRNPA2B1, HNRNPA3, HNRNPAB, HNRNPC, HNRNPD, HNRNPDL, HNRNPF, HNRNPH1, HNRNPH2, HNRNPH3, HNRNPK, HNRNPL, HNRNPLL, HNRNPM, HNRNPR, HNRNPU, HNRNPUL1, HNRNPUL2,
HNRNPUL2-BSCL2, HOGA1, HOMER1, HOMER2, HOMER3, HOMEZ, HOOK1, HOOK2, HOOK3, HOXA4, HOXB4, HOXB9, HOXC13, HOXC4, HOXC5, HOXC6, HOXD1, HP, HP1BP3, HPCAL1, HPD, HPGDS, HPN, HPR, HPS1,
HPS3, HPS4, HPS5, HPS6, HPX, HRAS, HRC, HROB, HS1BP3, HS3ST3B1, HS6ST1, HSBP1, HSCB, HSD11B2, HSD17B10, HSD17B11, HSD17B12, HSD17B4, HSD17B7, HSD17B7P2, HSD3B7, HSDL1, HSDL2, HSF1, HSF2,
HSF2BP, HSF4, HSP90AA1, HSP90AB1, HSP90B1, HSPA12A, HSPA14, HSPA1L, HSPA4, HSPA4L, HSPA5, HSPA8, HSPA9, HSPB1, HSPB2, HSPB2-C11orf52, HSPB9, HSPBAP1, HSPBP1, HSPD1, HSPE1, HSPE1-MOB4, HSPG2, HSPH1, HTATIP2,
HTATSF1, HTR5A, HTR7P1, HTRA2, HTT, HTT-AS, HUS1, HUWE1, HVCN1, HYAL2, HYAL3, HYCC1, HYCC2, HYI, HYOU1, HYPK, IARS1, IARS2, IBA57, IBTK, ICAM1, ICAM4, ICAM5, ICE1, ICE2,
ICMT, ID1, ID2, ID3, IDE, IDH1, IDH2, IDH3A, IDH3B, IDI1, IDNK, IDS, IDUA, IER2, IER3, IER3IP1, IER5, IER5L, IFFO2, IFI16, IFI27L1, IFI30, IFI35, IFIH1, IFITM2,
IFNAR1, IFNAR2, IFNGR1, IFNGR2, IFNLR1, IFRD2, IFT122, IFT140, IFT20, IFT22, IFT25, IFT46, IFT52, IFT56, IFT70A, IFT70B, IFT80, IFT81, IFT88, IGDCC3, IGDCC4, IGF1R, IGF2-AS, IGF2BP1, IGF2BP2,
IGF2BP3, IGF2R, IGFALS, IGFBP1, IGFBP4, IGFLR1, IGHMBP2, IGSF8, IHH, IK, IKBIP, IKBKG, IKZF5, IL10RB, IL11RA, IL13RA1, IL17RA, IL17RB, IL17RC, IL18RAP, IL1R1, IL1RAP, IL22RA1, IL27, IL27RA,
IL32, IL3RA, IL40, IL4I1, IL4R, IL6R, IL6ST, IL7, IL9R, ILF2, ILF3, ILK, ILKAP, ILRUN, IMMP1L, IMMP2L, IMMT, IMP3, IMP4, IMPA1, IMPA2, IMPACT, IMPDH1, IMPDH2, INAFM1,
INCA1, INF2, ING1, ING2, ING3, ING4, ING5, INHA, INHBC, INHBE, INIP, INKA2, INO80, INO80B, INO80B-WBP1, INO80C, INO80D, INO80E, INPP1, INPP4A, INPP5A, INPP5D, INPP5E, INPP5F, INPP5K,
INPPL1, INSIG2, INSM2, INSR, INTS1, INTS10, INTS11, INTS12, INTS13, INTS14, INTS15, INTS2, INTS3, INTS4, INTS5, INTS6, INTS6L, INTS7, INTS9, INVS, IP6K1, IP6K2, IPCEF1, IPMK, IPO13,
IPO4, IPO7, IPO8, IPO9, IPPK, IQCB1, IQCC, IQCH, IQCK, IQGAP1, IQGAP2, IQSEC3, IQUB, IRAG1-AS1, IRAK2, IRAK4, IREB2, IRF1, IRF2, IRF2BP1, IRF2BP2, IRF2BPL, IRF3, IRF9, IRGQ,
IRS1, IRS2, IRX3, IRX5, ISCA1, ISCA2, ISCU, ISG20, ISG20L2, ISL2, ISM1, ISM2, ISOC1, ISOC2, IST1, ISY1, ISY1-RAB43, ISYNA1, ITCH, ITFG1, ITFG2, ITGA1, ITGA2, ITGA2B, ITGA6,
ITGAE, ITGAV, ITGB1, ITGB1BP1, ITGB3BP, ITGB5, ITIH3, ITM2A, ITM2B, ITM2C, ITPA, ITPK1, ITPKA, ITPKC, ITPR1, ITPR2, ITPRID2, ITPRIP, ITPRIPL1, ITPRIPL2, ITSN1, ITSN2, IVD, IVNS1ABP, IWS1,
IZUMO4, JADE1, JADE2, JADE3, JAG1, JAGN1, JAK1, JAK2, JAK3, JARID2, JDP2, JKAMP, JMJD1C, JMJD4, JMJD6, JMJD7, JMJD7-PLA2G4B, JMY, JOSD1, JPH4, JPT1, JPT2, JPX, JRK, JRKL,
JTB, JUN, JUNB, JUND, JUP, KAAG1, KANK2, KANK4, KANSL1L, KANSL2, KANSL3, KARS1, KAT2A, KAT2B, KAT5, KAT6A, KAT6B, KAT7, KAT8, KATNA1, KATNAL1, KATNB1, KATNBL1, KATNIP, KAZALD1,
KBTBD2, KBTBD3, KBTBD4, KBTBD6, KBTBD7, KCMF1, KCNC3, KCNG3, KCNH2, KCNJ10, KCNJ11, KCNJ4, KCNK1, KCNK12, KCNMB3, KCNMB4, KCNQ1OT1, KCNRG, KCTD10, KCTD11, KCTD13, KCTD14, KCTD15, KCTD18, KCTD2,
KCTD20, KCTD21, KCTD3, KCTD5, KCTD6, KCTD7, KCTD9, KDELR1, KDELR2, KDELR3, KDF1, KDM1A, KDM1B, KDM2A, KDM2B, KDM3A, KDM3B, KDM4A, KDM4B, KDM4C, KDM4D, KDM5A, KDM5B, KDM5C, KDM6A,
KDM6B, KDM7A, KDM8, KDSR, KEAP1, KEL, KGD4, KHDC4, KHDRBS1, KHDRBS3, KHK, KHNYN, KHSRP, KIAA0232, KIAA0319L, KIAA0513, KIAA0586, KIAA0753, KIAA0825, KIAA1143, KIAA1191, KIAA1328, KIAA1586, KIAA1958, KICS2,
KIDINS220, KIF11, KIF13A, KIF13B, KIF14, KIF15, KIF16B, KIF18A, KIF18B, KIF1B, KIF1C, KIF20A, KIF20B, KIF21A, KIF21B, KIF22, KIF24, KIF27, KIF2A, KIF2C, KIF3B, KIF3C, KIF5B, KIF7, KIF9,
KIFBP, KIFC2, KIFC3, KIN, KIR2DL1, KIR2DL3, KIR3DL2, KIR3DL3, KIRREL2, KISS1R, KIZ, KLB, KLC1, KLC2, KLC4, KLF1, KLF10, KLF11, KLF12, KLF13, KLF15, KLF16, KLF3, KLF4, KLF6,
KLF7, KLHDC1, KLHDC10, KLHDC2, KLHDC3, KLHDC4, KLHDC7A, KLHDC8B, KLHL11, KLHL12, KLHL14, KLHL15, KLHL17, KLHL18, KLHL2, KLHL20, KLHL21, KLHL22, KLHL23, KLHL24, KLHL25, KLHL27, KLHL28, KLHL30, KLHL32,
KLHL36, KLHL5, KLHL6, KLHL7, KLHL8, KLHL9, KLK1, KLK10, KLLN, KMT2A, KMT2C, KMT2E, KMT5A, KMT5B, KMT5C, KNL1, KNOP1, KNTC1, KPNA1, KPNA2, KPNA3, KPNA4, KPNA5, KPNA6, KPNB1,
KPTN, KRABD3, KRABD5, KRAS, KRCC1, KREMEN1, KREMEN2, KRI1, KRIT1, KRR1, KRT10-AS1, KRT18, KRT19, KRT3, KRT34, KRT38, KRT77, KRT8, KRTAP10-6, KRTAP2-4, KRTCAP2, KRTCAP3, KSR2, KTI12, KTN1,
KTN1-AS1, KXD1, KYAT1, KYAT3, L2HGDH, L3HYPDH, L3MBTL1, L3MBTL4, LACTB2, LAD1, LAMA5, LAMB1, LAMB2, LAMB3, LAMC1, LAMP1, LAMP2, LAMTOR1, LAMTOR2, LAMTOR4, LAMTOR5, LANCL1, LANCL2, LAP3, LAPTM4A,
LAPTM4B, LARGE1, LARGE2, LARP1B, LARP4, LARP7, LARS1, LARS2, LAS1L, LASP1, LATS1, LATS2, LBR, LBX2, LCA5, LCA5L, LCAT, LCK, LCMT1, LCMT2, LCOR, LCORL, LDAF1, LDAH, LDB1,
LDHA, LDHD, LDLR, LDLRAD1, LDLRAD4, LEAP2, LEFTY1, LEKR1, LEMD2, LEMD3, LENG1, LENG8, LENG9, LEO1, LEPR, LEPROT, LEPROTL1, LETM1, LETM2, LETMD1, LFNG, LGALS1, LGALS3BP, LGALSL, LGMN,
LGR4, LGR5, LHB, LHFPL2, LIAS, LIAT1, LIG1, LIG3, LIG4, LILRA2, LIM2, LIMA1, LIMD1, LIMD2, LIME1, LIMK1, LIMK2, LIMS1, LIN28B, LIN37, LIN54, LIN7A, LIN7B, LIN7C, LIN9,
LINC00112, LINC00115, LINC00189, LINC00200, LINC00221, LINC00235, LINC00239, LINC00240, LINC00242, LINC00254, LINC00261, LINC00273, LINC00313, LINC00339, LINC00467, LINC00471, LINC00479, LINC00482, LINC00525, LINC00526, LINC00574, LINC00596, LINC00612, LINC00862, LINC01011,
LINC01465, LINC01547, LINC01558, LINC01816, LINC02693, LINC02870, LINC02875, LINC02897, LINC03040, LINGO1, LINS1, LIPA, LIPC, LIPT1, LIPT2, LITAF, LIX1L, LLGL1, LLGL2, LLPH, LMAN1, LMAN2, LMAN2L, LMBR1, LMBR1L,
LMBRD1, LMBRD2, LMCD1, LMF2, LMLN, LMNA, LMNB1, LMNB2, LMNTD2, LMO4, LMTK1, LMTK2, LNP1, LNPEP, LNPK, LNX2, LOC100128164, LOC100128398, LOC100128531, LOC100129046, LOC100129361, LOC100129518, LOC100129917, LOC100130093, LOC100130417,
LOC100130451, LOC100130691, LOC100130987, LOC100131496, LOC100131564, LOC100131655, LOC100131691, LOC100132352, LOC100132356, LOC100132741, LOC100133091, LOC100133315, LOC100134368, LOC100134868, LOC100268168, LOC100270746, LOC100272217, LOC100286922, LOC100287015, LOC100287042, LOC100287944, LOC100288069, LOC100288181, LOC100288842, LOC100288846,
LOC100288911, LOC100289230, LOC100289361, LOC100289495, LOC100289511, LOC100289561, LOC100294362, LOC100422737, LOC100499194, LOC100499484, LOC100505666, LOC100505795, LOC100506023, LOC100506083, LOC100506207, LOC100506368, LOC100506469, LOC100506548, LOC100506585, LOC100506713, LOC100506746, LOC100506801, LOC100506804, LOC100506844, LOC100506990,
LOC100507053, LOC100507194, LOC100507217, LOC100507250, LOC100507346, LOC100507373, LOC100507377, LOC100507462, LOC100507501, LOC100507557, LOC100507564, LOC100507634, LOC100630918, LOC100630923, LOC100652770, LOC113230, LOC143666, LOC145783, LOC145837, LOC148413, LOC148709, LOC150776, LOC153684, LOC154761, LOC157273,
LOC200772, LOC220729, LOC256880, LOC257396, LOC283335, LOC283922, LOC285074, LOC285847, LOC286059, LOC286190, LOC339803, LOC339874, LOC344967, LOC374443, LOC388553, LOC389247, LOC389906, LOC391322, LOC400548, LOC400927, LOC401052, LOC440028, LOC440600, LOC440700, LOC441204,
LOC441242, LOC554206, LOC641746, LOC642236, LOC642846, LOC642852, LOC643201, LOC643339, LOC643770, LOC644172, LOC644656, LOC644961, LOC645166, LOC645513, LOC646626, LOC646762, LOC646862, LOC646903, LOC647323, LOC648691, LOC648987, LOC652276, LOC653160, LOC654342, LOC727710,
LOC728323, LOC728392, LOC728613, LOC728730, LOC728743, LOC728752, LOC729970, LOC730101, LOC730102, LOC730668, LOC81691, LOC93622, LOH12CR2, LONP1, LONRF1, LONRF3, LOX, LOXL3, LOXL4, LPCAT3, LPCAT4, LPGAT1, LPIN1, LPIN2, LPIN3,
LPP, LPP-AS2, LPXN, LRBA, LRCH1, LRCH3, LRCH4, LRFN4, LRG1, LRIF1, LRIG1, LRIG2, LRIG3, LRP1, LRP10, LRP11, LRP2BP, LRP3, LRP4, LRP5, LRP6, LRP8, LRPAP1, LRPPRC, LRR1,
LRRC1, LRRC14, LRRC20, LRRC24, LRRC27, LRRC28, LRRC37A3, LRRC40, LRRC41, LRRC42, LRRC45, LRRC46, LRRC47, LRRC49, LRRC56, LRRC57, LRRC58, LRRC59, LRRC61, LRRC75B, LRRC8A, LRRC8B, LRRC8D, LRRC8E, LRRCC1,
LRRFIP2, LRSAM1, LRTM1, LRTOMT, LRWD1, LSG1, LSM1, LSM10, LSM11, LSM12, LSM14A, LSM14B, LSM3, LSM4, LSM5, LSM7, LSR, LSS, LTA4H, LTAP1, LTBP2, LTBP3, LTBR, LTN1, LTO1,
LTV1, LUC7L, LUC7L2, LUC7L3, LURAP1L, LUZP1, LUZP6, LY6E, LY6E-DT, LY6S-AS1, LY75, LY75-CD302, LYAR, LYL1, LYN, LYPLA1, LYPLA2, LYRM1, LYRM2, LYRM4, LYRM7, LYRM9, LYSET, LYSMD1, LYSMD3,
LYSMD4, LYST, LYZ, LYZL6, LZIC, LZTFL1, LZTR1, LZTS2, LZTS3, M6PR, MAB21L4, MACF1, MACIR, MACO1, MACROD1, MACROH2A1, MACROH2A2, MAD1L1, MAD2L1, MAD2L1BP, MADD, MAEA, MAEL, MAF1, MAFA,
MAFB, MAFF, MAFG, MAFG-AS1, MAFK, MAGEA6, MAGED2, MAGEF1, MAGI1, MAGI2, MAGI2-AS3, MAGI3, MAGOH, MAGOHB, MAIP1, MAJIN, MAK16, MAL2, MALAT1, MALSU1, MALT1, MAML1, MAML2, MAMSTR, MAN1A1,
MAN1A2, MAN1B1, MAN1C1, MAN2A1, MAN2A2, MAN2B2, MAN2C1, MANBA, MANBAL, MANEA, MANF, MAOA, MAOB, MAP1LC3B, MAP1LC3B2, MAP1S, MAP2K1, MAP2K2, MAP2K3, MAP2K4, MAP2K5, MAP2K7, MAP3K1, MAP3K10, MAP3K11,
MAP3K12, MAP3K13, MAP3K14, MAP3K15, MAP3K20, MAP3K3, MAP3K4, MAP3K6, MAP3K7, MAP3K8, MAP3K9, MAP4, MAP4K1, MAP4K2, MAP4K3, MAP4K4, MAP4K5, MAP7D1, MAPDA, MAPK1, MAPK13, MAPK14, MAPK1IP1L, MAPK3, MAPK6,
MAPK7, MAPK8IP3, MAPK9, MAPKAP1, MAPKAPK2, MAPKAPK3, MAPKAPK5, MAPKAPK5-AS1, MAPKBP1, MAPRE1, MAPRE2, MARCHF3, MARCHF5, MARCHF6, MARCHF7, MARCHF8, MARCHF9, MARCKS, MARCKSL1, MARF1, MARK3, MARK4, MARS1, MARS2, MARVELD2,
MAS1, MASP2, MAST1, MAST2, MASTL, MAT1A, MAT2A, MATCAP1, MATCAP2, MATN3, MATR3, MAU2, MAVS, MAX, MAZ, MBD1, MBD2, MBD3, MBD4, MBD5, MBD6, MBIP, MBLAC1, MBLAC2, MBNL1,
MBOAT7, MBTD1, MBTPS1, MBTPS2, MC1R, MC3R, MCAM, MCAT, MCCC2, MCCD1, MCEE, MCF2L, MCF2L-AS1, MCFD2, MCL1, MCM2, MCM3, MCM3AP, MCM3AP-AS1, MCM4, MCM5, MCM7, MCM8, MCMBP, MCOLN1,
MCPH1, MCRIP1, MCRIP2, MCRS1, MCU, MCUR1, MDC1, MDH1, MDH1B, MDH2, MDK, MDM2, MDM4, MDN1, MDP1, ME2, MEA1, MEAF6, MEAK7, MECP2, MECR, MED1, MED10, MED11, MED13,
MED13L, MED14, MED15, MED16, MED17, MED18, MED20, MED22, MED23, MED24, MED25, MED26, MED28, MED29, MED30, MED31, MED4, MED7, MED8, MED9, MEF2A, MEF2B, MEF2D, MEGF8, MEGF9,
MEIG1, MEIS1, MEIS2, MELK, MELTF, MEMO1, MEPCE, MERTK, MESD, MESP2, MEST, MET, METAP1, METAP1D, METAP2, METRN, METTL1, METTL13, METTL14, METTL15, METTL16, METTL18, METTL21A, METTL22, METTL23,
METTL25, METTL25B, METTL26, METTL27, METTL2A, METTL2B, METTL3, METTL5, METTL6, METTL8, METTL9, MEX3A, MEX3B, MEX3C, MFAP1, MFAP3, MFAP3L, MFGE8, MFHAS1, MFN1, MFN2, MFSD11, MFSD12, MFSD2B, MFSD8,
MGAT1, MGAT2, MGAT4A, MGAT4B, MGC16275, MGC72080, MGME1, MGRN1, MGST1, MGST2, MGST3, MIA2, MIA3, MIB1, MIB2, MICALL2, MICOS10, MICOS10-NBL1, MICU1, MICU2, MICU3, MID1IP1, MIDEAS, MIDN, MIEF1,
MIEF2, MIEN1, MIER1, MIER2, MIER3, MIF, MIF4GD, MIGA1, MIGA2, MIIP, MIMS1, MIMS2, MIMT1, MINDY2, MINK1, MINPP1, MIOS, MIOX, MIPEP, MIPOL1, MIR1181, MIR1205, MIR1207, MIR1224, MIR1225,
MIR1226, MIR1227, MIR1229, MIR1234, MIR1250, MIR1260B, MIR1265, MIR1281, MIR1282, MIR1284, MIR1292, MIR130A, MIR130B, MIR132, MIR135A1, MIR141, MIR142, MIR143, MIR145, MIR146B, MIR1470, MIR148A, MIR148B, MIR150, MIR153-1,
MIR1538, MIR1539, MIR17, MIR17HG, MIR181A2HG, MIR181B2, MIR182, MIR18A, MIR1908, MIR191, MIR1915, MIR1915HG, MIR193A, MIR193B, MIR194-1, MIR194-2, MIR196A1, MIR199B, MIR19A, MIR19B1, MIR200A, MIR200B, MIR200C, MIR202, MIR20A,
MIR21, MIR210, MIR210HG, MIR2110, MIR212, MIR215, MIR22, MIR223, MIR2277, MIR22HG, MIR2392, MIR25, MIR26B, MIR2861, MIR301B, MIR3124, MIR3131, MIR3143, MIR3153, MIR3154, MIR3175, MIR3178, MIR3180-4, MIR3180-5, MIR3184,
MIR3187, MIR3188, MIR3189, MIR3190, MIR3191, MIR3193, MIR3199-1, MIR3199-2, MIR320A, MIR324, MIR335, MIR345, MIR3610, MIR3613, MIR3615, MIR3622A, MIR3622B, MIR3648-1, MIR3649, MIR3650, MIR3651, MIR3652, MIR3655, MIR3656, MIR3661,
MIR3662, MIR3664, MIR3675, MIR3678, MIR3682, MIR3684, MIR3687-1, MIR375, MIR378D2, MIR3912, MIR3913-1, MIR3913-2, MIR3917, MIR3918, MIR3928, MIR3936HG, MIR3939, MIR3944, MIR3960, MIR423, MIR425, MIR4252, MIR4256, MIR4257, MIR4258,
MIR4280, MIR429, MIR4309, MIR4322, MIR4423, MIR4426, MIR4427, MIR4429, MIR4434, MIR4435-1, MIR4435-2, MIR4437, MIR4441, MIR4442, MIR4449, MIR4453, MIR4453HG, MIR4461, MIR4466, MIR4469, MIR4470, MIR4472-2, MIR4479, MIR4485, MIR4492,
MIR4505, MIR4515, MIR4519, MIR4521, MIR4522, MIR4523, MIR4530, MIR4638, MIR4647, MIR4651, MIR4664, MIR4665, MIR4666A, MIR4673, MIR4678, MIR4690, MIR4692, MIR4706, MIR4707, MIR4716, MIR4727, MIR4729, MIR4733, MIR4734, MIR4736,
MIR4738, MIR4741, MIR4754, MIR4756, MIR4757, MIR4761, MIR4766, MIR4767, MIR4781, MIR4784, MIR4792, MIR483, MIR484, MIR548H2, MIR549A, MIR550A1, MIR550A3, MIR550B1, MIR554, MIR574, MIR611, MIR618, MIR623, MIR626, MIR629,
MIR632, MIR636, MIR638, MIR639, MIR648, MIR658, MIR659, MIR661, MIR663A, MIR663B, MIR759, MIR760, MIR762, MIR92A1, MIR933, MIRLET7I, MIS12, MIS18A, MIS18BP1, MISP, MITD1, MITF, MIX23, MIXL1, MKKS,
MKLN1, MKNK1, MKNK2, MKRN1, MKRN2, MKRN3, MKS1, MLEC, MLF2, MLH1, MLLT1, MLLT10, MLLT11, MLLT3, MLLT6, MLNR, MLST8, MLX, MLXIP, MLXIPL, MLYCD, MMAA, MMAB, MMACHC, MMADHC,
MMD, MMGT1, MMP11, MMP15, MMP19, MMS19, MMUT, MNAT1, MNMIP1, MNT, MNX1, MOAP1, MOB1A, MOB1B, MOB2, MOB3A, MOB3C, MOB4, MOCOS, MOCS1, MOCS2, MOCS3, MOGAT1, MOGAT3, MOGS,
MON1A, MON1B, MON2, MORC2, MORC3, MORF4L1, MORF4L2, MORN1, MORN2, MORN5, MOSMO, MOSPD2, MOSPD3, MOV10, MPC1, MPC2, MPDU1, MPG, MPHOSPH10, MPHOSPH6, MPHOSPH8, MPI, MPLKIP, MPND, MPP1

Gene list: CEBPD
CCAAT/enhancer binding protein (C/EBP), delta. The protein encoded by this intronless gene is a bZIP transcription factor which can bind as a homodimer to certain DNA regulatory regions. It can also form heterodimers with the related protein CEBP-alpha. The encoded protein is important in the regulation of genes involved in immune and inflammatory responses, and may be involved in the regulation of genes associated with activation and/or differentiation of macrophages. The cytogenetic location of this locus has been reported as both 8p11 and 8q11. [provided by RefSeq, Sep 2010] (NCBI Entrez Gene Database, 1052)
Link: http://www.ncbi.nlm.nih.gov/gene/1052
